GO term: 3',5'-cyclic-AMP phosphodiesterase activity
Species: Canis lupus familiaris
Database: Gene Ontology annotations
Description: Catalysis of the reaction: 3',5'-cyclic AMP + H2O = AMP + H+.
Identifier: GO:0004115
Synonyms: 3',5' cAMP-specific phosphodiesterase activity; 3',5'-cAMP-specific phosphodiesterase activity; 3',5'-cyclic-AMP-specific phosphodiesterase activity; adenosine 3',5'-cyclophosphate-specific phosphodiesterase activity; cAMP-specific phosphodiesterase activity; cyclic AMP-specific phosphodiesterase activity
Parent terms: is a 3',5'-cyclic-nucleotide phosphodiesterase activity
Child terms with annotated genes: calmodulin-activated dual specificity 3',5'-cyclic-GMP, 3',5'-cyclic-AMP phosphodiesterase activity (2)
Aspect: molecular function
Evidence codes: IBA biological aspect of ancestor; IEA electronic annotation

Genes annotated directly (2):
- PDE2A (phosphodiesterase 2A): enables, IBA; IEA
- PDE3A (phosphodiesterase 3A): enables, IBA; IEA

Genes annotated directly: enables, IBA (9):
PDE5A, A0A8I3PLB1, PDE6B, PDE3B, PDE9A, PDE6A, PDE6C, PDE10A, A0A8I3PT58

Genes annotated directly: enables, IEA (7):
- PDE1C (phosphodiesterase 1C)
- PDE4D (phosphodiesterase 4D)
- PDE7A (phosphodiesterase 7A)
- PDE8A (phosphodiesterase 8A)
- PDE4C (phosphodiesterase 4C)
- PDE1A (phosphodiesterase 1A)
- PDE4B (phosphodiesterase 4B)

Genes annotated directly: enables, IEA; IBA (4):
- PDE7B (phosphodiesterase 7B)
- PDE8B (phosphodiesterase 8B)
- PDE4A (phosphodiesterase 4A)
- PDE11A (phosphodiesterase 11A)
